Organism: Homo sapiens
Source: CellMarker 2.0
Tissue: Pancreas
Condition: normal

Marker genes (1):
- SSEA4: experiment (PMID 23515456)

Cell type: Stem cell, Pancreas
Cell Ontology: CL:0000034
Papers: Is stage-specific embryonic antigen 4 a marker for human ductal stem/progenitor cells?. BioResearch open access 2013 (PMID 23515456)
